Cupressus sempervirens: curated Gene Ontology annotations
Source: UniProt-GOA
Evidence codes: ISS sequence or structural similarity

polygalacturonase activity (molecular function, GO:0004650)
- C0HKB1 (Polygalacturonase): enables, ISS
